# GOMF_PATTERN_RECOGNITION_RECEPTOR_ACTIVITY

Organism: Homo sapiens
Source: MSigDB 2026.2.Hs, GO molecular function

pattern recognition receptor activity

Members (59):
- AIM2 (absent in melanoma 2)
- ASGR1 (asialoglycoprotein receptor 1)
- ASGR2 (asialoglycoprotein receptor 2)
- C1QTNF6 (C1q and TNF related 6)
- CARD8 (caspase recruitment domain family member 8)
- CD14 (CD14 molecule)
- CD180 (CD180 molecule)
- CD207 (CD207 molecule)
- CD209 (CD209 molecule)
- CD36 (CD36 molecule (CD36 blood group))
- CLEC10A (C-type lectin domain containing 10A)
- CLEC12A (C-type lectin domain family 12 member A)
- CLEC17A (C-type lectin domain containing 17A)
- CLEC4A (C-type lectin domain family 4 member A)
- CLEC4C (C-type lectin domain family 4 member C)
- CLEC4D (C-type lectin domain family 4 member D)
- CLEC4E (C-type lectin domain family 4 member E)
- CLEC4F (C-type lectin domain family 4 member F)
- CLEC4G (C-type lectin domain family 4 member G)
- CLEC4M (C-type lectin domain family 4 member M)
- CLEC6A (C-type lectin domain containing 6A)
- CLEC7A (C-type lectin domain containing 7A)
- COLEC12 (collectin subfamily member 12)
- DHX16 (DEAH-box helicase 16)
- DMBT1 (deleted in malignant brain tumors 1)
- FCER2 (Fc epsilon receptor II)
- FCN1 (ficolin 1)
- FCN2 (ficolin 2)
- FCN3 (ficolin 3)
- GZMK (granzyme K)
- IFIH1 (interferon induced with helicase C domain 1)
- LY96 (lymphocyte antigen 96)
- MARCO (macrophage receptor with collagenous structure)
- MBL2 (mannose binding lectin 2)
- MSR1 (macrophage scavenger receptor 1)
- NLRP1 (NLR family pyrin domain containing 1)
- NLRP6 (NLR family pyrin domain containing 6)
- NOD1 (nucleotide binding oligomerization domain containing 1)
- NOD2 (nucleotide binding oligomerization domain containing 2)
- PGLYRP1 (peptidoglycan recognition protein 1)
- PGLYRP2 (peptidoglycan recognition protein 2)
- PGLYRP3 (peptidoglycan recognition protein 3)
- PGLYRP4 (peptidoglycan recognition protein 4)
- PTAFR (platelet activating factor receptor)
- PYCARD (PYD and CARD domain containing)
- RIGI (RNA sensor RIG-I)
- SCARA5 (scavenger receptor class A member 5)
- SCARB1 (scavenger receptor class B member 1)
- TLR1 (toll like receptor 1)
- TLR2 (toll like receptor 2)
- TLR3 (toll like receptor 3)
- TLR4 (toll like receptor 4)
- TLR5 (toll like receptor 5)
- TLR6 (toll like receptor 6)
- TLR7 (toll like receptor 7)
- TLR8 (toll like receptor 8)
- TLR9 (toll like receptor 9)
- TRIM5 (tripartite motif containing 5)
- ZBP1 (Z-DNA binding protein 1)

Exact source: GO:0038187
